NCI-H2023
Homo sapiens, Enrichr library DepMap WG CRISPR Screens Broad CellLines 2019

Set type: genes whose CRISPR knockout reduces the fitness of a cancer cell line
Resource: https://depmap.org/

Genes (288):
PEX6, FURIN, TAF12, SMARCA5, PFDN4, MRPS30, CIT, CDK4, NFE2L2, ATMIN, GTF3C3, IGSF3, BBLN, EXT2, LTBP3, H2BC10, SOX15, TRIP13, MED25, SLC3A2, RPIA, GPHRA, ATP5F1A, TAF5L, MTRNR2L1,
SLC35G6, ARMC5, H2AC18, ATP5PO, LSM10, FOXA2, C6orf15, RHPN1, ADSS2, CLPS, ZNF281, SOS1, TAF4, RBX1, BPTF, TRIM49C, PUM1, OGDH, PRODH, DNM1, RRAGA, SMUG1, PTMA, COPS9, DHRS7B,
TVP23C, HS6ST1, DGCR8, PLEKHN1, TRMT61A, EP300, FZD5, UXS1, GTSE1, PDCL, TMEM41A, RPUSD4, ARF1, DIDO1, CYB5R4, XYLT2, HAX1, EIF3J, MAST3, CENPP, UTP6, AHCYL1, TIPRL, CLUH, MIB1,
DNAJB6, ACTG1, YME1L1, TFAP4, TRMT6, PEX10, IRS2, PARN, CDS2, PEX2, SREBF1, UBE4B, NUFIP1, ANKRD17, UPF3A, HROB, KRTAP5-9, ZNF511, PPIP5K2, FKBP1A, CDK13, PEX1, ABT1, CDRT15P3, FOXM1,
COP1, FPGS, GTF2F1, HNF1B, PEX14, OSBP, SUCO, HSD17B4, SLC29A4, CD2BP2, MGAT1, ACOX1, KRT17, CLK2, CAMLG, CHTOP, OR4N2, DCPS, ZNF506, TYMS, LIN52, OST4, AAAS, PEX26, ST20,
TMED10, SPAG11B, POLG, PRP4K, ATIC, PIK3CA, MTRNR2L6, FOXL2, OR2A1, MED16, CPAMD8, PHKG1, TREML2, PAICS, UAP1, RFK, ATP5PF, ZBTB7A, RAC3, SLC33A1, SLC31A1, UBIAD1, EPC2, DROSHA, STN1,
LARP1, MEX3A, TRIM37, GOLGA6L6, NAA30, HNRNPA2B1, PTTG1, CCDC144NL, TAPT1, WBP4, ZNF705B, H2AC14, MRPL51, H2BC3, SLC25A28, DET1, TRIT1, ABHD17A, LAMTOR1, ARPC2, MED15, TADA2B, RPL13A, EPC1, TAF6L,
ARHGAP11B, KLF10, HTRA2, SLC20A1, CEP152, ZNF335, GTF2H2, H4C12, RBM33, FABP5, TEAD3, TOMM70, ZGRF1, SOCS3, FRG1, PEX5, ITGAV, STT3A, PAXIP1, MED24, ATP5MG, GNPNAT1, ARMC6, CTC1, OPA1,
PAGR1, MRPL48, DPPA5, PIGH, CCP110, DEFB4A, RBM27, SFR1, LIN54, SUPT20H, ADAT3, RHEB, SNRPB2, PFAS, NPIPA5, SMG8, FIG4, POLQ, PTAR1, TNS3, SMARCA2, CTDNEP1, USP17L5, TULP1, PDCD6IP,
RAB18, PSME2, MTCH2, C8orf33, APC, TEAD4, ZBTB7B, NIPBL, PTDSS1, ARID2, LCN10, ACSL3, ATP5PB, GOLGA6L10, GLRX3, MICOS13, DPH2, TAF3, UMPS, PSD4, CEP55, ABCG1, CHCHD3, LST1, RANBP3,
DDX39B, PALB2, SYNCRIP, CHTF18, GOLGA6D, RBM4, GFPT1, CERS2, SRRD, CYFIP1, DNMT1, CLPB, CCND3, DPH1, BET1, CCDC137, H2BC15, BLTP2, GEMIN2, TEPSIN, SLBP, OXA1L, IGF1R, ZNF133, PXN,
PIGB, GGNBP2, MAPKAP1, NRDC, MZF1, PGM3, CTBP2, TADA1, GGT1, WDR54, GABPB1, KCNJ4, VAC14
